increased cell population growth on serine nitrogen source
Schizosaccharomyces pombe, PomBase single-locus phenotype annotations

A vegetative cell population phenotype in which cell growth is increased relative to normal in a medium containing serine as the nitrogen source.

Identifier: FYPO:0009074
Synonyms: increased vegetative cell growth on serine nitrogen source
Parent terms: is a increased vegetative cell population growth

Genes whose perturbation gives this phenotype (298):
- acl4: acl4delta (deletion, cell growth assay) PMID:37787768
- acp2: acp2delta (deletion, cell growth assay) PMID:37787768
- ada1: ada1delta (deletion, cell growth assay) PMID:37787768
- ade10: ade10delta (deletion, cell growth assay) PMID:37787768
- adh1: adh1delta (deletion, cell growth assay) PMID:37787768
- alg9 (mannosyltransferase complex subunit Alg9): alg9delta (deletion, cell growth assay) PMID:37787768
- amk2: amk2delta (deletion, cell growth assay) PMID:37787768
- apl2: apl2delta (deletion, cell growth assay) PMID:37787768
- apn2: apn2delta (deletion, cell growth assay) PMID:37787768
- arf6: arf6delta (deletion, cell growth assay) PMID:37787768
- arg41 (argininosuccinate lyase): arg41delta (deletion, cell growth assay) PMID:37787768
- art1: art1delta (deletion, cell growth assay) PMID:37787768
- asc1: asc1delta (deletion, cell growth assay) PMID:37787768
- atp15: atp15delta (deletion, cell growth assay) PMID:37787768
- atp2: atp2delta (deletion, cell growth assay) PMID:37787768
- atp25: atp25delta (deletion, cell growth assay) PMID:37787768
- atp4: atp4delta (deletion, cell growth assay) PMID:37787768
- brl2: brl2delta (deletion, cell growth assay) PMID:37787768
- btf3: btf3delta (deletion, cell growth assay) PMID:37787768
- cat1: cat1delta (deletion, cell growth assay) PMID:37787768
- ccp1: ccp1delta (deletion, cell growth assay) PMID:37787768
- ccs1: ccs1delta (deletion, cell growth assay) PMID:37787768
- cdt2: cdt2delta (deletion, cell growth assay) PMID:37787768
- chp1: chp1delta (deletion, cell growth assay) PMID:37787768
- cit1: cit1delta (deletion, cell growth assay) PMID:37787768
- ckb2: ckb2delta (deletion, cell growth assay) PMID:37787768
- clr1: clr1delta (deletion, cell growth assay) PMID:37787768
- clr2: clr2delta (deletion, cell growth assay) PMID:37787768
- clr4: clr4delta (deletion, cell growth assay) PMID:37787768
- clr5: clr5delta (deletion, cell growth assay) PMID:37787768
- cnp3: cnp3delta (deletion, cell growth assay) PMID:37787768
- cox19: cox19delta (deletion, cell growth assay) PMID:37787768
- cpc2: cpc2delta (deletion, cell growth assay) PMID:37787768
- cps3: cps3delta (deletion, cell growth assay) PMID:37787768
- csi1 (protein Csi1): csi1delta (deletion, cell growth assay) PMID:37787768
- cti1: cti1delta (deletion, cell growth assay) PMID:37787768
- ctu2 (cytosolic thiouridylase subunit Ctu2): ctu2delta (deletion, cell growth assay) PMID:37787768
- cwf12: cwf12delta (deletion, cell growth assay) PMID:37787768
- cwf18: cwf18delta (deletion, cell growth assay) PMID:37787768
- cwf19: cwf19delta (deletion, cell growth assay) PMID:37787768
- cys11: cys11delta (deletion, cell growth assay) PMID:37787768
- cys2: cys2delta (deletion, cell growth assay) PMID:37787768
- dad1: dad1delta (deletion, cell growth assay) PMID:37787768
- dal1: dal1delta (deletion, cell growth assay) PMID:37787768
- dbl2: dbl2delta (deletion, cell growth assay) PMID:37787768
- dbp3: dbp3delta (deletion, cell growth assay) PMID:37787768
- dcd1: dcd1delta (deletion, cell growth assay) PMID:37787768
- dsc1: dsc1delta (deletion, cell growth assay) PMID:37787768
- dsc3: dsc3delta (deletion, cell growth assay) PMID:37787768
- dsc4: dsc4delta (deletion, cell growth assay) PMID:37787768
- efc25: efc25delta (deletion, cell growth assay) PMID:37787768
- eft202: eft202delta (deletion, cell growth assay) PMID:37787768
- eif21: eif21delta (deletion, cell growth assay) PMID:37787768
- elg1: elg1delta (deletion, cell growth assay) PMID:37787768
- erp5: erp5delta (deletion, cell growth assay) PMID:37787768
- est1: est1delta (deletion, cell growth assay) PMID:37787768
- fhl1 (DNA-binding forkhead transcription factor for ribosomal proteins Fhl1): fhl1delta (deletion, cell growth assay) PMID:37787768
- fkh2 (DNA-binding forkhead transcription factor Fkh2): fkh2delta (deletion, cell growth assay) PMID:37787768
- fra2: fra2delta (deletion, cell growth assay) PMID:37787768
- gap1: gap1delta (deletion, cell growth assay) PMID:37787768
- gcs2: gcs2delta (deletion, cell growth assay) PMID:37787768
- gga22: gga22delta (deletion, cell growth assay) PMID:37787768
- ght5: ght5delta (deletion, cell growth assay) PMID:37787768
- grx5: grx5delta (deletion, cell growth assay) PMID:37787768
- gto1: gto1delta (deletion, cell growth assay) PMID:37787768
- hal4 (serine/threonine protein kinase Hal4): hal4delta (deletion, cell growth assay) PMID:37787768
- ham1: ham1delta (deletion, cell growth assay) PMID:37787768
- hem14: hem14delta (deletion, cell growth assay) PMID:37787768
- hem2: hem2delta (deletion, cell growth assay) PMID:37787768
- hhp1: hhp1delta (deletion, cell growth assay) PMID:37787768
- hhy1: hhy1delta (deletion, cell growth assay) PMID:37787768
- hip3: hip3delta (deletion, cell growth assay) PMID:37787768
- hip4: hip4delta (deletion, cell growth assay) PMID:37787768
- his1: his1delta (deletion, cell growth assay) PMID:37787768
- hrp1: hrp1delta (deletion, cell growth assay) PMID:37787768
- hrr1: hrr1delta (deletion, cell growth assay) PMID:37787768
- htr12: htr12delta (deletion, cell growth assay) PMID:37787768
- iec5: iec5delta (deletion, cell growth assay) PMID:37787768
- ies2: ies2delta (deletion, cell growth assay) PMID:37787768
- ilv6: ilv6delta (deletion, cell growth assay) PMID:37787768
- int6: int6delta (deletion, cell growth assay) PMID:37787768
- ivn1: ivn1delta (deletion, cell growth assay) PMID:37787768
- jac1: jac1delta (deletion, cell growth assay) PMID:37787768
- kgd1: kgd1delta (deletion, cell growth assay) PMID:37787768
- kgd2: kgd2delta (deletion, cell growth assay) PMID:37787768
- knd1: knd1delta (deletion, cell growth assay) PMID:37787768
- laf1: laf1delta (deletion, cell growth assay) PMID:37787768
- lat1: lat1delta (deletion, cell growth assay) PMID:37787768
- loz1 (zf-C2H2 type transcription factor): loz1delta (deletion, cell growth assay) PMID:37787768
- lys1: lys1delta (deletion, cell growth assay) PMID:37787768
- lys12: lys12delta (deletion, cell growth assay) PMID:37787768
- mal3: mal3delta (deletion, cell growth assay) PMID:37787768
- mam1 (M-factor transmembrane transporter Mam1): mam1delta (deletion, cell growth assay) PMID:37787768
- mce1: mce1delta (deletion, cell growth assay) PMID:37787768
- med1: med1delta (deletion, cell growth assay) PMID:37787768
- med13: med13delta (deletion, cell growth assay) PMID:37787768
- mep33: mep33delta (deletion, cell growth assay) PMID:37787768
- met16: met16delta (deletion, cell growth assay) PMID:37787768
- mex67: mex67delta (deletion, cell growth assay) PMID:37787768
- mfc1: mfc1delta (deletion, cell growth assay) PMID:37787768
- mpr1: mpr1delta (deletion, cell growth assay) PMID:37787768
- mrc1: mrc1delta (deletion, cell growth assay) PMID:37787768
- mrf1: mrf1delta (deletion, cell growth assay) PMID:37787768
- mrt4: mrt4delta (deletion, cell growth assay) PMID:37787768
- mti2: mti2delta (deletion, cell growth assay) PMID:37787768
- mtl16: mtl16delta (deletion, cell growth assay) PMID:37787768
- mub1: mub1delta (deletion, cell growth assay) PMID:37787768
- mug33: mug33delta (deletion, cell growth assay) PMID:37787768
- muk1: muk1delta (deletion, cell growth assay) PMID:37787768
- nbs1: nbs1delta (deletion, cell growth assay) PMID:37787768
- nce103 (carbonate dehydratase): nce103delta (deletion, cell growth assay) PMID:37787768
- new14: new14delta (deletion, cell growth assay) PMID:37787768
- nht1: nht1delta (deletion, cell growth assay) PMID:37787768
- nmd5: nmd5delta (deletion, cell growth assay) PMID:37787768
- nop16: nop16delta (deletion, cell growth assay) PMID:37787768
- nrm1: nrm1delta (deletion, cell growth assay) PMID:37787768
- nud3: nud3delta (deletion, cell growth assay) PMID:37787768
- nup60: nup60delta (deletion, cell growth assay) PMID:37787768
- nup61: nup61delta (deletion, cell growth assay) PMID:37787768
- nur1: nur1delta (deletion, cell growth assay) PMID:37787768
- nus1: nus1delta (deletion, cell growth assay) PMID:37787768
- nxt3: nxt3delta (deletion, cell growth assay) PMID:37787768
- otu2: otu2delta (deletion, cell growth assay) PMID:37787768
- pab2: pab2delta (deletion, cell growth assay) PMID:37787768
- pdb1 (pyruvate dehydrogenase e1 component beta subunit Pdb1): pdb1delta (deletion, cell growth assay) PMID:37787768
- pet801: pet801delta (deletion, cell growth assay) PMID:37787768
- pfa5: pfa5delta (deletion, cell growth assay) PMID:37787768
- pfd5: pfd5delta (deletion, cell growth assay) PMID:37787768
- pfd6: pfd6delta (deletion, cell growth assay) PMID:37787768
- pho2 (4-phosphoerythronate phosphatase/2-phosphoglycolate phophatase): pho2delta (deletion, cell growth assay) PMID:37787768
- pho84: pho84delta (deletion, cell growth assay) PMID:37787768
- pit1: pit1delta (deletion, cell growth assay) PMID:37787768
- pli1: pli1delta (deletion, cell growth assay) PMID:37787768
- pmt3 (small ubiquitin-like modifier pmt3): pmt3delta (deletion, cell growth assay) PMID:37787768
- pnk1: pnk1delta (deletion, cell growth assay) PMID:37787768
- pof15 (F-box protein): pof15delta (deletion, cell growth assay) PMID:37787768
- ppa2: ppa2delta (deletion, cell growth assay) PMID:37787768
- ppk14: ppk14delta (deletion, cell growth assay) PMID:37787768
- ppk15 (serine/threonine protein kinase Ppk15): ppk15delta (deletion, cell growth assay) PMID:37787768
- ppk16: ppk16delta (deletion, cell growth assay) PMID:37787768
- ppr8: ppr8delta (deletion, cell growth assay) PMID:37787768
- pro2: pro2delta (deletion, cell growth assay) PMID:37787768
- prz1: prz1delta (deletion, cell growth assay) PMID:37787768
- psk1: psk1delta (deletion, cell growth assay) PMID:37787768
- ptc2: ptc2delta (deletion, cell growth assay) PMID:37787768
- ptp4: ptp4delta (deletion, cell growth assay) PMID:37787768
- puf4: puf4delta (deletion, cell growth assay) PMID:37787768
- pxl1: pxl1delta (deletion, cell growth assay) PMID:37787768
- pxr1: pxr1delta (deletion, cell growth assay) PMID:37787768
- qcr2: qcr2delta (deletion, cell growth assay) PMID:37787768
- rad2 (FEN-1 endonuclease Rad2): rad2delta (deletion, cell growth assay) PMID:37787768
- rad50: rad50delta (deletion, cell growth assay) PMID:37787768
- rad52: rad52delta (deletion, cell growth assay) PMID:37787768
- rad55 (DNA recombination mediator, RecA family ATPase Rad55/Rhp55): rad55delta (deletion, cell growth assay) PMID:37787768
- rbd2: rbd2delta (deletion, cell growth assay) PMID:37787768
- rdp1: rdp1delta (deletion, cell growth assay) PMID:37787768
- rec15: rec15delta (deletion, cell growth assay) PMID:37787768
- red1: red1delta (deletion, cell growth assay) PMID:37787768
- rei1: rei1delta (deletion, cell growth assay) PMID:37787768
- rga4: rga4delta (deletion, cell growth assay) PMID:37787768
- rhp14: rhp14delta (deletion, cell growth assay) PMID:37787768
- rhp23: rhp23delta (deletion, cell growth assay) PMID:37787768
- rnh202: rnh202delta (deletion, cell growth assay) PMID:37787768
- rok1: rok1delta (deletion, cell growth assay) PMID:37787768
- rpl1002: rpl1002delta (deletion, cell growth assay) PMID:37787768
- rpl1201: rpl1201delta (deletion, cell growth assay) PMID:37787768
- rpl15: rpl15delta (deletion, cell growth assay) PMID:37787768
- rpl1502: rpl1502delta (deletion, cell growth assay) PMID:37787768
- rpl1801: rpl1801delta (deletion, cell growth assay) PMID:37787768
- rpl1902: rpl1902delta (deletion, cell growth assay) PMID:37787768
- rpl2002: rpl2002delta (deletion, cell growth assay) PMID:37787768
- rpl2102: rpl2102delta (deletion, cell growth assay) PMID:37787768
- rpl2301: rpl2301delta (deletion, cell growth assay) PMID:37787768
- rpl2401: rpl2401delta (deletion, cell growth assay) PMID:37787768
- rpl2402: rpl2402delta (deletion, cell growth assay) PMID:37787768
- rpl26: rpl26delta (deletion, cell growth assay) PMID:37787768
- rpl2702: rpl2702delta (deletion, cell growth assay) PMID:37787768
- rpl2802: rpl2802delta (deletion, cell growth assay) PMID:37787768
- rpl3202 (60S ribosomal protein eL32): rpl3202delta (deletion, cell growth assay) PMID:37787768
- rpl3601: rpl3601delta (deletion, cell growth assay) PMID:37787768
- rpl3602: rpl3602delta (deletion, cell growth assay) PMID:37787768
- rpl3703: rpl3703delta (deletion, cell growth assay) PMID:37787768
- rpl3801: rpl3801delta (deletion, cell growth assay) PMID:37787768
- rpl39 (60S ribosomal protein eL39 RPL39): rpl39delta (deletion, cell growth assay) PMID:37787768
- rpl4301: rpl4301delta (deletion, cell growth assay) PMID:37787768
- rpl4302: rpl4302delta (deletion, cell growth assay) PMID:37787768
- rpl501: rpl501delta (deletion, cell growth assay) PMID:37787768
- rpl702 (60S ribosomal protein L7b): rpl702delta (deletion, cell growth assay) PMID:37787768
- rpl901: rpl901delta (deletion, cell growth assay) PMID:37787768
- rpp101 (ribosomal protein P1): rpp101delta (deletion, cell growth assay) PMID:37787768
- rpp102: rpp102delta (deletion, cell growth assay) PMID:37787768
- rpp103: rpp103delta (deletion, cell growth assay) PMID:37787768
- rpp203 (ribosomal protein P2): rpp203delta (deletion, cell growth assay) PMID:37787768
- rps1002: rps1002delta (deletion, cell growth assay) PMID:37787768
- rps101: rps101delta (deletion, cell growth assay) PMID:37787768
- rps1101: rps1101delta (deletion, cell growth assay) PMID:37787768
- rps1102: rps1102delta (deletion, cell growth assay) PMID:37787768
- rps1201: rps1201delta (deletion, cell growth assay) PMID:37787768
- rps1401: rps1401delta (deletion, cell growth assay) PMID:37787768
- rps1402: rps1402delta (deletion, cell growth assay) PMID:37787768
- rps1501 (40S ribosomal protein uS19): rps1501delta (deletion, cell growth assay) PMID:37787768
- rps1502 (40S ribosomal protein uS19): rps1502delta (deletion, cell growth assay) PMID:37787768
- rps1602 (40S ribosomal protein uS9): rps1602delta (deletion, cell growth assay) PMID:37787768
- rps1701: rps1701delta (deletion, cell growth assay) PMID:37787768
- rps1702: rps1702delta (deletion, cell growth assay) PMID:37787768
- rps23: rps23delta (deletion, cell growth assay) PMID:37787768
- rps2401: rps2401delta (deletion, cell growth assay) PMID:37787768
- rps2601: rps2601delta (deletion, cell growth assay) PMID:37787768
- rps2801: rps2801delta (deletion, cell growth assay) PMID:37787768
- rps2802: rps2802delta (deletion, cell growth assay) PMID:37787768
- rps3001: rps3001delta (deletion, cell growth assay) PMID:37787768
- rps401: rps401delta (deletion, cell growth assay) PMID:37787768
- rps402: rps402delta (deletion, cell growth assay) PMID:37787768
- rps403: rps403delta (deletion, cell growth assay) PMID:37787768
- rps502: rps502delta (deletion, cell growth assay) PMID:37787768
- rps602: rps602delta (deletion, cell growth assay) PMID:37787768
- rqt2: rqt2delta (deletion, cell growth assay) PMID:37787768
- rqt3: rqt3delta (deletion, cell growth assay) PMID:37787768
- rsa3: rsa3delta (deletion, cell growth assay) PMID:37787768
- rud3: rud3delta (deletion, cell growth assay) PMID:37787768
- ryh1: ryh1delta (deletion, cell growth assay) PMID:37787768
- scd2: scd2delta (deletion, cell growth assay) PMID:37787768
- sck2: sck2delta (deletion, cell growth assay) PMID:37787768
- sdo1: sdo1delta (deletion, cell growth assay) PMID:37787768
- sds23: sds23delta (deletion, cell growth assay) PMID:37787768
- sec28: sec28delta (deletion, cell growth assay) PMID:37787768
- sen1: sen1delta (deletion, cell growth assay) PMID:37787768
- sep1: sep1delta (deletion, cell growth assay) PMID:37787768
- set1: set1delta (deletion, cell growth assay) PMID:37787768
- shd1: shd1delta (deletion, cell growth assay) PMID:37787768
- shu1: shu1delta (deletion, cell growth assay) PMID:37787768
- sir1: sir1delta (deletion, cell growth assay) PMID:37787768
- ski2: ski2delta (deletion, cell growth assay) PMID:37787768
- snt1: snt1delta (deletion, cell growth assay) PMID:37787768
- spf1: spf1delta (deletion, cell growth assay) PMID:37787768
- spn1: spn1delta (deletion, cell growth assay) PMID:37787768
- spn5: spn5delta (deletion, cell growth assay) PMID:37787768
- SPOM_SPAC186.06: SPAC186.06delta (deletion, cell growth assay) PMID:37787768
- SPOM_SPAC1B3.20: SPAC1B3.20delta (deletion, cell growth assay) PMID:37787768
- SPOM_SPAC607.02C: SPAC607.02cdelta (deletion, cell growth assay) PMID:37787768
- SPOM_SPAC869.03C: SPAC869.03cdelta (deletion, cell growth assay) PMID:37787768
- SPOM_SPAC8E11.05C: laa2delta (deletion, cell growth assay) PMID:37787768
- SPOM_SPAC8F11.08C (esterase/lipase): SPAC8F11.08cdelta (deletion, cell growth assay) PMID:37787768
- SPOM_SPAC9.07C: SPAC9.07cdelta (deletion, cell growth assay) PMID:37787768
- SPOM_SPAP8A3.07C: aro3delta (deletion, cell growth assay) PMID:37787768
- SPOM_SPBC1105.01: SPBC1105.01delta (deletion, cell growth assay) PMID:37787768
- SPOM_SPBC14C8.11C: SPBC14C8.11cdelta (deletion, cell growth assay) PMID:37787768
- SPOM_SPBC1604.04: SPBC1604.04delta (deletion, cell growth assay) PMID:37787768
- SPOM_SPBC16C6.01C: SPBC16C6.01cdelta (deletion, cell growth assay) PMID:37787768
- SPOM_SPBC56F2.05C: SPBC56F2.05cdelta (deletion, cell growth assay) PMID:37787768
- SPOM_SPBC776.06C: SPBC776.06cdelta (deletion, cell growth assay) PMID:37787768
- SPOM_SPBC8D2.18C: sah1delta (deletion, cell growth assay) PMID:37787768
- SPOM_SPCC70.04C: npr1delta (deletion, cell growth assay) PMID:37787768
- SPOM_SPCC794.15: SPCC794.15delta (deletion, cell growth assay) PMID:37787768
- srb11: srb11delta (deletion, cell growth assay) PMID:37787768
- srs2: srs2delta (deletion, cell growth assay) PMID:37787768
- ssn6: ssn6delta (deletion, cell growth assay) PMID:37787768
- sty1 (mitogen-activated protein kinase Sty1): sty1delta (deletion, cell growth assay) PMID:37787768
- sur2: sur2delta (deletion, cell growth assay) PMID:37787768
- swd22 (Set1C-histone-H3K4 methyltransferase complex subunit Swd2): swd22delta (deletion, cell growth assay) PMID:37787768
- swd3: swd3delta (deletion, cell growth assay) PMID:37787768
- swi3: swi3delta (deletion, cell growth assay) PMID:37787768
- syt22: syt22delta (deletion, cell growth assay) PMID:37787768
- tas3: tas3delta (deletion, cell growth assay) PMID:37787768
- tea1: tea1delta (deletion, cell growth assay) PMID:37787768
- tea2 (kinesin family plus-end directed microtubule motor Tea2): tea2delta (deletion, cell growth assay) PMID:37787768
- tea3: tea3delta (deletion, cell growth assay) PMID:37787768
- tea4: tea4delta (deletion, cell growth assay) PMID:37787768
- tef101: tef101delta (deletion, cell growth assay) PMID:37787768
- tif452: tif452delta (deletion, cell growth assay) PMID:37787768
- tip1: tip1delta (deletion, cell growth assay) PMID:37787768
- tma20: tma20delta (deletion, cell growth assay) PMID:37787768
- trm13 (tRNA 2'-O-methyltransferase Trm13): trm13delta (deletion, cell growth assay) PMID:37787768
- trm401: trm401delta (deletion, cell growth assay) PMID:37787768
- trm61: trm61delta (deletion, cell growth assay) PMID:37787768
- trm82: trm82delta (deletion, cell growth assay) PMID:37787768
- tsr401 (20S rRNA accumulation protein 4): tsr401delta (deletion, cell growth assay) PMID:37787768
- tup12 (transcriptional corepressor Tup12): tup12delta (deletion, cell growth assay) PMID:37787768
- ubc6: ubc6delta (deletion, cell growth assay) PMID:37787768
- ubi1: ubi1delta (deletion, cell growth assay) PMID:37787768
- ubp14: ubp14delta (deletion, cell growth assay) PMID:37787768
- ubp16: ubp16delta (deletion, cell growth assay) PMID:37787768
- ubp8: ubp8delta (deletion, cell growth assay) PMID:37787768
- ubp9: ubp9delta (deletion, cell growth assay) PMID:37787768
- ura2: ura2delta (deletion, cell growth assay) PMID:37787768
- usp102: usp102delta (deletion, cell growth assay) PMID:37787768
- utp16 (U3 snoRNP-associated protein Utp16): utp16delta (deletion, cell growth assay) PMID:37787768
- utr4: utr4delta (deletion, cell growth assay) PMID:37787768
- vac7: vac7delta (deletion, cell growth assay) PMID:37787768
- vas2: vas2delta (deletion, cell growth assay) PMID:37787768
- vps35: vps35delta (deletion, cell growth assay) PMID:37787768
- vps41: vps41delta (deletion, cell growth assay) PMID:37787768
- vtc4: vtc4delta (deletion, cell growth assay) PMID:37787768
- win1: win1delta (deletion, cell growth assay) PMID:37787768
- wsp1: wsp1delta (deletion, cell growth assay) PMID:37787768
- yip12: yip12delta (deletion, cell growth assay) PMID:37787768
- yox1: yox1delta (deletion, cell growth assay) PMID:37787768
- zrt1: zrt1delta (deletion, cell growth assay) PMID:37787768
